GO term: mRNA (2'-O-methyladenosine-N6-)-methyltransferase activity
Species: Sus scrofa
Database: Gene Ontology annotations
Description: Catalysis of the reaction: S-adenosyl-L-methionine + m(7)G(5')pppAm = S-adenosyl-L-homocysteine + m(7)G(5')pppm(6)Am.
Identifier: GO:0016422
Parent terms: is a mRNA methyltransferase activity
Aspect: molecular function
Evidence codes: IEA electronic annotation

Genes annotated directly (2):
- METTL3 (methyltransferase 3, N6-adenosine-methyltransferase complex catalytic subunit): enables, IEA
- PCIF1 (phosphorylated CTD interacting factor 1): enables, IEA
